Organism: Homo sapiens
Source: miEAA, miRBase Seed family mature

microRNAs (2):
hsa-miR-6511a-3p, hsa-miR-6511b-3p

microRNA set: CUCACCA
